Organism: Mus musculus
Source: CellMarker 2.0
Tissue: Lymph
Condition: normal

Marker genes (3):
- Tppp3 (tubulin polymerization-promoting protein family member 3): experiment (PMID 32673538)
- Thy1 (thymus cell antigen 1, theta): reported as CD90; experiment (PMID 32673538)
- S100a6 (S100 calcium binding protein A6 (calcyclin)): experiment (PMID 32673538)

Cell type: B-1-like cell, Lymph
Papers: Meta-Analysis of Leukocyte Diversity in Atherosclerotic Mouse Aortas. Circulation research 2020 (PMID 32673538)
